microRNA set: 1-alkyl-2-acetylglycerophosphocholine esterase activity (GO:0003847)
Species: Homo sapiens
Database: miEAA, GO Annotations indirect mature

microRNAs (197):
hsa-miR-15b-5p, hsa-miR-4282, hsa-miR-4789-3p, hsa-miR-615-3p, hsa-miR-519d-5p, hsa-miR-548ap-5p, hsa-miR-548a-5p, hsa-let-7g-5p, hsa-miR-4753-5p, hsa-miR-335-5p, hsa-miR-6715b-5p, hsa-miR-98-5p, hsa-miR-4777-3p, hsa-miR-8063, hsa-miR-548h-5p, hsa-miR-6890-3p, hsa-let-7i-5p, hsa-let-7d-5p, hsa-miR-3935, hsa-miR-7977, hsa-miR-548ae-5p, hsa-miR-4685-3p, hsa-miR-4677-3p, hsa-miR-130b-3p, hsa-miR-339-5p,
hsa-miR-4755-3p, hsa-miR-24-3p, hsa-miR-4303, hsa-miR-222-3p, hsa-miR-375-3p, hsa-miR-4719, hsa-miR-8058, hsa-miR-548ah-5p, hsa-miR-548ab, hsa-miR-6867-3p, hsa-miR-548w, hsa-miR-559, hsa-miR-4490, hsa-miR-6800-3p, hsa-let-7b-5p, hsa-miR-221-3p, hsa-miR-195-5p, hsa-miR-2053, hsa-miR-548c-5p, hsa-let-7c-5p, hsa-miR-7705, hsa-miR-214-3p, hsa-miR-548o-5p, hsa-miR-875-5p, hsa-miR-4477b,
hsa-miR-124-3p, hsa-miR-518a-5p, hsa-miR-1468-3p, hsa-miR-497-5p, hsa-miR-7162-3p, hsa-miR-377-3p, hsa-miR-369-3p, hsa-miR-4645-5p, hsa-miR-4284, hsa-miR-26b-5p, hsa-miR-1-3p, hsa-miR-4768-5p, hsa-miR-3152-5p, hsa-miR-548am-5p, hsa-miR-4666a-5p, hsa-miR-4328, hsa-let-7a-5p, hsa-miR-548ar-5p, hsa-miR-548ay-5p, hsa-miR-548k, hsa-miR-3662, hsa-miR-19b-3p, hsa-miR-6838-5p, hsa-miR-107, hsa-miR-6833-3p,
hsa-miR-4458, hsa-miR-4295, hsa-miR-3177-5p, hsa-miR-564, hsa-miR-202-3p, hsa-miR-3619-5p, hsa-miR-6737-3p, hsa-miR-4671-3p, hsa-miR-3145-3p, hsa-miR-137-3p, hsa-miR-4713-5p, hsa-miR-7110-3p, hsa-miR-4451, hsa-miR-761, hsa-miR-6873-3p, hsa-miR-369-5p, hsa-miR-6824-3p, hsa-miR-3622a-5p, hsa-miR-922, hsa-miR-186-5p, hsa-miR-4475, hsa-miR-16-5p, hsa-miR-4720-5p, hsa-miR-6847-3p, hsa-miR-2681-5p,
hsa-miR-3609, hsa-miR-3148, hsa-miR-19a-3p, hsa-miR-8485, hsa-miR-7702, hsa-miR-5008-3p, hsa-miR-4668-5p, hsa-miR-5585-3p, hsa-miR-5009-5p, hsa-miR-379-5p, hsa-miR-3666, hsa-miR-7856-5p, hsa-miR-6811-3p, hsa-miR-16-1-3p, hsa-miR-187-5p, hsa-miR-2276-5p, hsa-miR-4673, hsa-miR-4775, hsa-miR-5571-5p, hsa-miR-6817-3p, hsa-miR-214-5p, hsa-miR-4774-5p, hsa-miR-4291, hsa-miR-4469, hsa-miR-7157-3p,
hsa-miR-548d-5p, hsa-miR-3613-3p, hsa-miR-7852-3p, hsa-miR-6892-5p, hsa-miR-548au-5p, hsa-miR-4269, hsa-miR-548b-5p, hsa-miR-548j-5p, hsa-miR-629-3p, hsa-miR-23a-3p, hsa-miR-7113-3p, hsa-miR-5584-5p, hsa-miR-548y, hsa-miR-454-3p, hsa-miR-4649-3p, hsa-miR-424-5p, hsa-miR-30a-5p, hsa-let-7f-5p, hsa-miR-548ak, hsa-miR-7848-3p, hsa-miR-8064, hsa-miR-1914-5p, hsa-miR-342-3p, hsa-miR-548l, hsa-miR-548i,
hsa-miR-330-3p, hsa-miR-4680-5p, hsa-miR-301a-3p, hsa-miR-3646, hsa-miR-548ad-5p, hsa-miR-329-5p, hsa-miR-6836-3p, hsa-miR-892c-5p, hsa-miR-3128, hsa-miR-590-3p, hsa-miR-4470, hsa-miR-222-5p, hsa-miR-569, hsa-miR-4500, hsa-miR-323a-3p, hsa-miR-548p, hsa-miR-548bb-5p, hsa-miR-301b-3p, hsa-miR-6764-3p, hsa-miR-5692a, hsa-miR-527, hsa-miR-5588-5p, hsa-miR-8054, hsa-miR-548v, hsa-miR-3529-5p,
hsa-miR-506-5p, hsa-miR-3126-3p, hsa-miR-6074, hsa-miR-6514-3p, hsa-miR-6868-5p, hsa-miR-103a-3p, hsa-let-7e-5p, hsa-miR-15a-5p, hsa-miR-130a-3p, hsa-miR-802, hsa-miR-4799-3p, hsa-miR-4714-3p, hsa-miR-548as-5p, hsa-miR-548aq-5p, hsa-miR-3163, hsa-miR-6892-3p, hsa-miR-642a-5p, hsa-miR-548av-5p, hsa-miR-4524b-3p, hsa-miR-1304-3p, hsa-miR-4287, hsa-miR-4650-3p
